Organism: Rattus norvegicus
Source: Rat Genome Database disease ontology annotations
Evidence codes: ISO sequence orthology

Genes annotated directly (1):
- Asb10 (ankyrin repeat and SOCS box-containing 10): ISO from CTD; ISO from OMIM; ISO from ClinVar PMID:22156576

Disease: Glaucoma 1, Open Angle, F
Identifier: DOID:9001412
Synonyms: ASB10-RELATED CONDITION; GLC1F
Parent terms: is a primary open angle glaucoma
